Organism: Homo sapiens
Source: DSigDB
Evidence: text mining of abstracts

Genes named with it (1):
- AATF (apoptosis antagonizing transcription factor): PMID 25100996, 20156462, 23728651, 24893995, 21861820, 20021294

Compound: Rivastigmine tartrate
